Organism: Mus musculus
Source: Mouse Genome Informatics, Mammalian Phenotype annotations of single-gene genotypes

Genes whose perturbation gives this phenotype (9):
- Enpp1 (ectonucleotide pyrophosphatase/phosphodiesterase 1): Enpp1<asj>/Enpp1<asj> PMID:27959908
- Tgif1 (TGFB-induced factor homeobox 1): Tgif1<tm1.1Caw>/Tgif1<tm1.1Caw> PMID:23459932
- Fbxo11 (F-box protein 11): Fbxo11<Jf>/Fbxo11<+> PMID:12943368; Fbxo11<Jf>/Fbxo11<+> PMID:20057387
- Isl1 (ISL1 transcription factor, LIM/homeodomain): Isl1<Drsh>/Isl1<+> PMID:21936904
- Muc5b (mucin 5, subtype B, tracheobronchial): Muc5b<tm1.2Evns>/Muc5b<tm1.2Evns> PMID:24317696
- Sall4 (spalt like transcription factor 4): Sall4<tm1Brd>/Sall4<+> PMID:17216607
- Ids (iduronate 2-sulfatase): Ids<tm1Dkji>/Y PMID:22847837
- Eya4 (EYA transcriptional coactivator and phosphatase 4): Eya4<tm1Jse>/Eya4<tm1Jse> PMID:18219393
- Mecom (MDS1 and EVI1 complex locus): Mecom<Jbo>/Mecom<+> PMID:20057387

Phenotype: middle ear effusion
fluid accumulation in the middle ear cavity due to dysfunction of the Eustachian tube
Identifier: MP:0030410
Synonyms: middle ear effusions
Parent terms: is a effusion; is a abnormal tympanic cavity morphology
